Organism: Homo sapiens
Source: Gene Ontology annotations
Aspect: biological process
Evidence codes: IDA direct assay

Genes annotated directly (1):
- RECQL5 (RecQ like helicase 5): involved in, IDA PMID:28575661

GO term: mitotic DNA-templated DNA replication
A DNA replication process that uses parental DNA as a template for the DNA-dependent DNA polymerases that synthesize the new strands during the mitotic cell cycle.
Identifier: GO:1990506
Synonyms: mitotic DNA-dependent DNA replication
Parent terms: is a mitotic DNA replication
